Organism: Homo sapiens
Source: GenCC gene-disease validity submissions

Genes (2):
- KCNQ3 (potassium voltage-gated channel subfamily Q member 3): supportive (autosomal dominant, Orphanet) PMID:24375629 PMID:24851285
- KCNQ2 (potassium voltage-gated channel subfamily Q member 2): supportive (autosomal dominant, Orphanet) PMID:20437616 PMID:24375629

Disease: benign neonatal seizures
Identifier: MONDO:0016027
